# SUN2

Organism: Homo sapiens
Source: miEAA, NPInter precursor

microRNAs (2):
- hsa-mir-222
- hsa-mir-30c-1
